Compound: CHEMBL404367
Species: Homo sapiens
Database: DSigDB
Evidence: kinase inhibitor profiling, Roche panel

Targets (5):
- KDR (kinase insert domain receptor): Ki 5.01187 nM
- FLT3 (fms related receptor tyrosine kinase 3): Ki 2.51189 nM
- FLT4 (fms related receptor tyrosine kinase 4): Ki 3.98107 nM
- FLT1 (fms related receptor tyrosine kinase 1): Ki 1.99526 nM
- AXL (AXL receptor tyrosine kinase): Ki 12.5893 nM
